Organism: Homo sapiens
Source: Probes & Drugs

Targets (45):
- ALDH1A1 (aldehyde dehydrogenase 1 family member A1): biochemical pActivity 4.4
- AMPC: biochemical pActivity 4.65
- APP (amyloid beta precursor protein): biochemical pActivity 5.32
- BACE1 (beta-secretase 1): biochemical pActivity 5.81
- DRD3 (dopamine receptor D3): biochemical pActivity 5.91
- ELANE (elastase, neutrophil expressed): biochemical pActivity 5.9
- GABRA1 (gamma-aminobutyric acid type A receptor subunit alpha1): biochemical pActivity 8.22
- GABRA2 (gamma-aminobutyric acid type A receptor subunit alpha2): biochemical pActivity 8.22
- GABRA3 (gamma-aminobutyric acid type A receptor subunit alpha3): biochemical pActivity 8.22
- GABRA4 (gamma-aminobutyric acid type A receptor subunit alpha4): biochemical pActivity 8.22
- GABRA5 (gamma-aminobutyric acid type A receptor subunit alpha5): biochemical pActivity 8.22
- GABRA6 (gamma-aminobutyric acid type A receptor subunit alpha6): biochemical pActivity 8.22
- GABRB1 (gamma-aminobutyric acid type A receptor subunit beta1): biochemical pActivity 8.22
- GABRB2 (gamma-aminobutyric acid type A receptor subunit beta2): biochemical pActivity 8.22
- GABRB3 (gamma-aminobutyric acid type A receptor subunit beta3): biochemical pActivity 8.22
- GABRD (gamma-aminobutyric acid type A receptor subunit delta): biochemical pActivity 8.22
- GABRE (gamma-aminobutyric acid type A receptor subunit epsilon): biochemical pActivity 8.22
- GABRG1 (gamma-aminobutyric acid type A receptor subunit gamma1): biochemical pActivity 8.22
- GABRG2 (gamma-aminobutyric acid type A receptor subunit gamma2): biochemical pActivity 8.22
- GABRG3 (gamma-aminobutyric acid type A receptor subunit gamma3): biochemical pActivity 8.22
- GABRP (gamma-aminobutyric acid type A receptor subunit pi): biochemical pActivity 8.22
- GABRQ (gamma-aminobutyric acid type A receptor subunit theta): biochemical pActivity 8.22
- HPGD (15-hydroxyprostaglandin dehydrogenase): biochemical pActivity 4.85
- HTR1D (5-hydroxytryptamine receptor 1D): biochemical pActivity 5.39
- HTR2C (5-hydroxytryptamine receptor 2C): biochemical pActivity 5.59
- KMT2A (lysine methyltransferase 2A): biochemical pActivity 4.7
- MAPT (microtubule associated protein tau): biochemical pActivity 4.85
- MCL1 (MCL1 apoptosis regulator, BCL2 family member): biochemical pActivity 5.79
- MEN1 (menin 1): biochemical pActivity 4.7
- MMP2 (matrix metallopeptidase 2): biochemical pActivity 4.52
- MMP9 (matrix metallopeptidase 9): biochemical pActivity 5.62
- OPRD1 (opioid receptor delta 1): biochemical pActivity 7.44
- PARP1 (poly(ADP-ribose) polymerase 1): biochemical pActivity 6.73
- PARP2 (poly(ADP-ribose) polymerase 2): biochemical pActivity 4.99
- PGF (placental growth factor): biochemical pActivity 8.09
- PLA2G2A (phospholipase A2 group IIA): cellular pActivity 4.62
- PLCG1 (phospholipase C gamma 1): biochemical pActivity 4.54
- PTPN1 (protein tyrosine phosphatase non-receptor type 1): biochemical pActivity 5.12
- PTPN11 (protein tyrosine phosphatase non-receptor type 11): biochemical pActivity 5.0
- REP: biochemical pActivity 5.08
- SKA: biochemical pActivity 5.64
- THRB (thyroid hormone receptor beta): biochemical pActivity 4.25
- VCP (valosin containing protein): biochemical pActivity 5.05
- VEGFA (vascular endothelial growth factor A): biochemical pActivity 7.78
- XDH (xanthine dehydrogenase): biochemical pActivity 4.45

Compound: AMENTOFLAVONE
